# gut granule birefringence misplaced WBPhenotype:0000364

Organism: Caenorhabditis elegans
Source: WormEnrichr library Phenotypes WormBase 2018
Set type: genes associated with a phenotype

Genes (15):
apb-3 apm-3 cdc-25.2 div-1 emb-22 emb-23 emb-28 emb-5 glo-1 glo-2 glo-3 glo-4 glp-1 pad-1 pkc-3
